OMIM Gene-Disease Associations
Organism: Homo sapiens
Source: Harmonizome
Disease- or phenotype-causing gene mutations for heritable human diseases or phenotypes curated from biomedical publications

## ?spastic paraplegia 41, autosomal dominant
Genes: SPG41

## weill-marchesani syndrome 1, recessive
Genes: ADAMTS10

## deafness, autosomal recessive 23
Genes: PCDH15

## deafness, autosomal recessive 68
Genes: S1PR2

## fanconi renotubular syndrome 2
Genes: SLC34A1

## deafness, autosomal dominant 9
Genes: COCH

## charcot-marie-tooth disease, dominant intermediate e
Genes: INF2

## xeroderma pigmentosum, group d
Genes: ERCC2

## atrial septal defect 3
Genes: MYH6

## maturity-onset diabetes of the young, type ix
Genes: PAX4

## melanocytic nevus syndrome, congenital, somatic
Genes: NRAS

## premature ovarian failure
An ovarian disease where ovaries do not produce estrogen despite high levels of circulating gonadotropins in women under 40. (Human Disease Ontology, DOID_5426)
Genes: DIAPH2

## myopia 18
Genes: MYP18

## {hangover, susceptibility to}
Genes: ALDH2

## {kala-azar, susceptibility to, 2}
Genes: KAZA2

## [anhaptoglobinemia]
Genes: HP

## [bone mineral density qtl 4]
Genes: BMND4

## complement factor d deficiency
Genes: CFD

## familial cold-induced inflammatory syndrome 1
Genes: NLRP3

## mental retardation, with or without nystagmus
Genes: CASK

## [skin/hair/eye pigmentation, variation in, 8]
Genes: IRF4

## [blood group, vel system]
Genes: SMIM1

## leukemia, acute myeloid, somatic
Genes: CEBPA, ETV6

## deafness, autosomal dominant 59
Genes: DFNA59

## {drug addiction, susceptibility to}
Genes: FAAH

## cardiomyopathy, dilated, 1hh
Genes: BAG3

## deafness, autosomal recessive 27
Genes: DFNB27

## [fasting plasma glucose level qtl 1]
Genes: FGQTL1

## immunodeficiency 34, mycobacteriosis, x-linked
Genes: CYBB

## {dyslexia, susceptibility to, 2}
Genes: KIAA0319

